Kinase: LRRK1 (leucine rich repeat kinase 1)
Organism: Homo sapiens
Source: KEA3, prePPI library
Content: binding partners predicted by PrePPI

Interacting proteins (736):
FYN, IRAK4, CCNA2, ANKRD37, MAST3, BMP2K, ESPNL, RALGDS, SWAP70, TGFBR2, JAK1, TEX14, ARHGAP27, DIAPH2, CCL21, NISCH, RAP1GAP, RIT1, SFN, LILRB1, ANKRD52, CDC42BPG, GMIP, FGFR3, FEM1C,
TUBB6, DAPK1, ANKRD20A1, RAB9B, ARHGEF10, RHOBTB1, CAMK1D, PKDCC, ULK4, MARK2, SCYL1, ARHGEF15, FGD3, ITSN1, SCYL2, CDK11B, FLI1, ABTB2, RAB11A, PRKAR1B, RAB15, RAP2C, ANKRD36B, CSF1R, GSK3B,
DOK1, ANKRD36C, ANKRD55, RAB24, RASGRP3, RASL11B, FARP2, NEK6, NIM1K, SGK3, CDC37, STYK1, CDKN2B, ASB4, DYRK1A, BTK, ARHGDIA, NUDT12, HSP90AB1, CAMK2A, CSNK1E, SYK, RAB13, RAP1B, RAC2,
ARHGDIB, FGD5, CCT2, HIPK1, CAMK2D, ITK, CDH13, SPTAN1, TPBG, JAK3, IKBKE, DGKZ, RASL12, HIPK3, ANKHD1, NFKBIE, EGFR, RAB43, DYRK4, IGSF10, ARHGEF37, EIF2AK2, CAMK2G, ARHGAP31, RIPK1,
TLR7, MAPK12, PTK2, RGL2, RASEF, CLK3, RHOB, RHOA, TLK1, RELA, ANKEF1, SH2B2, BLNK, PDIK1L, ARHGEF17, RPS6KA1, MAP3K1, RIMS1, ANKRD61, RAB4A, RGL4, DAPK3, INPP5D, GLS, PPP1R12B,
SH2D3C, PRKCB, STK38, ARAP2, ABL1, EHMT1, CDC42, RAB6C, ANKRD34B, ARHGAP17, ANKRD39, CSK, ITGB2, RGL3, RAP1A, PDGFRB, CDK6, DBNL, KRAS, NEK10, OGN, LIMK1, ANKRD33, STK36, SNRK,
TRAF2, NFKBID, EPHA3, PLEKHG2, SH3BP1, YWHAG, ANKRD34A, PRKACA, MIB2, CD4, BCL3, GRK5, FLRT2, GPBP1L1, RIPK2, RRAS2, BAG5, ULK2, RASD1, ACAP1, EPHB4, YWHAB, RPS6KA5, PXDN, RSU1,
RAB3D, ERG, PHKG2, RAB3C, TLR2, PRKACB, CIT, MAP2K1, NTRK2, GAPVD1, RAB7A, STAT5A, RASGRP4, GARNL3, ARHGEF19, RAB30, EPHB1, CHADL, MAP3K20, MAPKAPK5, PPP1R16B, MAPK13, TP53, CCND3, DBN1,
DCLK1, MAP2K2, EHMT2, RASD2, JAK2, CDKL2, APP, PAK1, LMTK1, RAB37, ITSN2, STK4, AGAP2, CDK2, ANKRD65, NUAK2, ANKS4B, NEK1, PPP1R13L, PPP1R12A, ANKRD6, CLIP3, MAPK14, MAPK3, TIAM2,
GRK6, BLK, KSR1, SLIT2, NEK3, ANKRD27, MAP3K11, FGFR2, MARK4, PXK, TLR6, ANKRD44, FGFR4, DIRAS3, YWHAH, HSPA8, RASL10A, MAP3K3, LATS2, NPHP1, RNASEL, MAST4, RAB7B, RAB6B, RIN2,
ANKAR, ANKS3, TIAM1, PLCE1, ERBB4, DZANK1, DOCK1, PRKCD, CSNK2A2, ARHGEF11, HIPK4, LY86, PRKD1, RAB28, RAB25, GAB2, ARHGAP6, ASB18, RAB4B, RASL10B, PREX1, CBLB, LRRK2, FLT4, PPM1B,
MAP3K14, CDC42BPB, RET, SYDE1, ISLR, TUBB, ARHGEF18, KIT, CDK4, ANKRD35, POTEF, TESK1, RAB1C, CAMK1, RALB, ANKRD16, BAG3, ARHGEF39, TRIO, CALU, LMTK2, RAB18, RAB1B, APOA1, RAB10,
SIPA1L1, ROS1, LRCH1, GSK3A, AXL, ERBB2, RPS6KC1, SH2D3A, ASB15, GNB1, ARL11, TEK, PRKAA1, RHOBTB2, EPHA1, SPIC, RAB34, MYO16, SBK2, PRKD2, RABL6, ARHGEF3, MAP3K7, CAMTA1, KIDINS220,
ARHGEF2, DAPK2, MAPK11, HCK, RPS6KA3, FANK1, PPP1CA, NUAK1, FGFR1, TUBB4B, ANKRD26, RIT2, INVS, CASP3, SOS1, ARAP3, BMX, CCND1, TLR3, CLVS1, ROCK2, ARHGEF9, ARAF, POTEM, ANKRD13C,
MAP3K2, MAP3K5, AKAP13, RIOK3, HCLS1, TGFBR1, PTK6, CHUK, RASA3, ANKRD50, SCEL, REM2, PRAG1, GNAZ, RAB33B, STK32C, PDGFRA, IQGAP1, ANKS6, TRPV2, TYK2, PLEKHG1, MAP4K2, CSNK2A3, TANC2,
MYLK, ARHGEF12, TIE1, PLEKHG7, ECT2, MARK3, VAPA, CDKN1A, EZR, TANC1, SLA, MYO9B, PLA2G6, CDK5R1, KANK3, TLR4, ITGB3, SOWAHD, ASB12, CILK1, PAICS, DYRK1B, TAOK3, HSPA4, RAB19,
PRKG1, ANKRD31, SPTBN1, BCAR3, AKT1, FES, NOTCH2, XPO5, MAP3K4, CDKN2A, RGS19, RASA1, CCNB1, STK17B, SIK1, AGAP1, ETS1, TNNI3K, PLK2, VRK3, RHOU, BUB1B, GRAP2, LRIG1, ANKFY1,
LYZ, UBC, RHOG, TUBB2A, RAB39A, PKN1, SMAD3, ARHGEF1, RAB26, ANK1, RHOF, PTK2B, DIRAS1, S100A8, PLEKHA2, NOTCH4, NOTCH1, CUL3, MKNK1, RAB12, RGL1, GRK3, LCK, OSTF1, HRAS,
PRKAR2B, RFXANK, FEM1A, NFKB2, BAG2, NKIRAS2, LMTK3, VAV1, STKLD1, TEC, REM1, YWHAE, ARHGAP18, ARHGAP4, SHC1, IGF1R, RAB2B, MAPK1, FGD2, ANKRD24, RIPK3, GRB2, ARHGEF6, ASB7, BCR,
IKBKB, RALGPS1, ALK, RRAGC, PEAK1, NFKBIZ, OXSR1, CD8A, INPP5B, RHOV, RALGAPA2, MAP2K3, PLEK, PIK3CG, ASAP1, PAK2, SNCAIP, ABR, ATM, RAB20, ITCH, NEDD4, RAF1, VAV2, ABI3,
PRKAR2A, PIM3, PPP1R16A, ELF2, LYN, NAP1L1, SGK1, RAP2B, KRIT1, DAPP1, FRK, CDC42EP3, KIAA1217, GRK2, STAT1, CAMKK1, ARHGEF10L, MASTL, ARHGAP23, ANKS1A, RASA2, MAPKAPK3, LIMS2, NRROS, INSR,
MAPK6, PKN3, TSSK2, RAB8B, VAV3, RERG, CDC42BPA, TRIB3, HNRNPK, ARL2, SHANK3, BGN, RHOQ, RAB5C, NCF4, ELK3, RPS6KL1, PRKCQ, ASB14, EPHA8, GIT2, INPPL1, PTPN11, FGR, CD180,
GABPA, ANKRD42, PRKCE, RHOT2, RAB27B, CSNK1G1, ACTN4, MAST2, DNAJC27, BRAF, PRKCA, RAB3A, NGF, RAB5B, RHOJ, CDKN2C, MAP4K1, DOK3, TNK2, RND1, MAP4K4, RASA4, ARHGEF33, PPP2CB, ARHGAP30,
MAP3K12, ASB10, ASB1, ANKDD1B, STK25, TIRAP, YES1, ERBB3, PRKAB1, ANKRD28, RAP1GAP2, ARHGEF5, FKBP5, CHEK1, RAB31, PPP1CC, ASB9, DCN, GABPB2, ARHGAP1, SRC, STUB1, PRKG2, RND3, CYTH3,
TRIM28, NEK8, ANKRD49, RALGPS2, IRAK3, PAK6, RAB23, MERTK, PRKCH, RCN1, RASAL1, RRAS, SOCS1, ILK, CNKSR1, GRAP, C9orf163, EPHB2, MAP3K8, RAB27A, RND2, ANKDD1A, RAB1A, RAB36, STAT3,
POMK, SNX9, IRAK2, RAB6A, ANKRD29, CAMKK2, CSNK2A1, ABL2, RAB38, RAB21, YWHAZ, FEM1B, BAG1, RPS6KA2, PLEKHG3, MLKL, GAK, GABPB1, PSMD4, ROCK1, DLC1, CRK, MAP3K10, GNB4, NFKBIL1,
TBC1D22A, NFKB1, MATK, KALRN, LRRK1, RHOH, ROR2, PDPK1, CD2BP2, PLK1, CDK1, SIK3, MSN, NEK9, TNIK, PPP1R12C, CDK13, UACA, SIPA1L3, DIRAS2, EPHA5, RRAD, PAK4, RAP2A, RAB33A,
IFT27, ASB6, TAOK1, FGD1, AMIGO2, MAPKAPK2, RPS6KA4, TLR1, SOCS3, NIBAN2, TSC2, DDR1, ELF1, RASAL3, PDCD4, RAB32, OSBPL1A, NTRK1, IRAK1, PLK3, DNAJA1, CRKL, RAB8A, RASL11A, YWHAQ,
NFKBIB, UNC119, ASB5, DDR2, PPP1R27, AURKA, SNX21, MINK1, ANKRD33B, KANK2, RABL2B, CSNK1A1, WNK2, ACVR1, TAOK2, CCND2, RAB17, ANKK1, BRCA1, SIPA1, GPANK1, CTTNBP2, RAB9A, IBTK, SOS2,
ANKRD10, PRKCZ, ACAP2, NFKBIA, SRMS, RB1, ULK1, FER, ANKRD63, RABL3, DSTYK
